microRNA set: lamellipodium assembly
Species: Homo sapiens
Database: miEAA, miRPathDB GO Biological process mature

microRNAs (9):
- hsa-miR-29a-3p
- hsa-miR-34a-5p
- hsa-miR-214-3p
- hsa-miR-224-5p
- hsa-miR-148a-3p
- hsa-miR-155-5p
- hsa-miR-3529-3p
- hsa-miR-184
- hsa-miR-29b-3p
